Gene set: BL7902 (POLK)
Species: Homo sapiens
Database: Harmonizome dataset NURSA Protein Complexes
Set type: protein complex
Association: protein-protein complex associations by identification of protein in complex recovered using IP-MS
Measurement: protein complex by immuno-precipitation followed by mass spectrometry

Genes (152):
RFC3, ACTG1, WRNIP1, RUVBL1, TUBB2A, EP400, FHL3, KPNB1, PSMC5, HSP90B1, EPRS1, DHX15, POLK, RASAL2, HSPA2, HSPB1, EEF1A2, EIF4A3, PSMD11, RUVBL2, PSMD2, VPS72, GTF3C3, RAP1GAP, TUBB7P,
PSMC1, WDR37, RACGAP1, ACTB, ELOB, CTNND1, RAD50, KIF23, TXN, PSMC4, KPNA5, RPL11, PDE3A, SPART, DSP, KCNRG, H2AC8, ZBED1, AKAP8L, B3GLCT, NDRG1, H2BC10, NFRKB, HSPA5, PSMD12,
ACTC1, ERC1, ELOC, TUBB3, EIF4A2, TRIM28, YEATS4, RANBP2, DSG1, SRCAP, TUBB, TRRAP, PKP3, PSMD1, DYNLL2, PML, ZNF318, RPS27A, HSPA8, MITD1, MSH6, PCBP2, C4B, HSP90AA1, HSPA6,
TOP2B, SNRNP200, CCT5, SKA2, UBE2Z, TOP2A, TUBA3E, CUL5, KDM1A, TTN, TUBB6, KIF5C, RFC2, PSMD6, H2AC7, SCYL2, CHRAC1, IGFBP3, ANAPC4, PFKP, TUBB4B, KIF11, HSPA1L, ACTG2, MRGBP,
TLE3, HSP90AB1, PTBP1, INO80E, TUBA1C, ZMYND8, DDB1, WDCP, TUBA1B, CCT2, MATR3, SMC3, EPC1, HSPA1B, CUL2, AHNAK, PSMD3, NIBAN2, DMAP1, CCT7, H2AZ2, VIM, HSPD1, PCBP1, OSBPL3,
NUMA1, INO80, ACTR5, CARS1, PRC1, HNRNPU, BRD8, TFPT, RIF1, YEATS2, UCHL5, GTF2I, IQGAP1, CCAR2, KDM5C, TRMT112, TCOF1, CCT8, PSMC2, CCT3, HCFC1, NUP153, HELLS, STEEP1, FBXO45,
ACTL6A, HNRNPK
